GO term: phosphatidic acid metabolic process
Species: Homo sapiens
Database: Gene Ontology annotations
Description: The chemical reactions and pathways involving phosphatidic acid, any derivative of glycerol phosphate in which both the remaining hydroxyl groups of the glycerol moiety are esterified with fatty acids.
Identifier: GO:0046473
Synonyms: phosphatidic acid metabolism
Parent terms: is a glycerophospholipid metabolic process
Child terms with annotated genes: phosphatidic acid biosynthetic process (32)
Aspect: biological process
Evidence codes: IDA direct assay; IEA electronic annotation; ISS sequence or structural similarity

Genes annotated directly (7):
- DGKD (diacylglycerol kinase delta): involved in, IEA
- DGKH (diacylglycerol kinase eta): involved in, IDA PMID:23949095; IEA
- LPIN1 (lipin 1): involved in, IDA PMID:20231281
- PLA2G10 (phospholipase A2 group X): involved in, IDA PMID:12359733; IEA
- PLA2G2A (phospholipase A2 group IIA): involved in, IDA PMID:9032461
- PLA2G3 (phospholipase A2 group III): involved in, IDA PMID:28947740
- PLA2G6 (phospholipase A2 group VI): involved in, ISS

Further genes annotated to more specific terms (30):
- ABHD4 (abhydrolase domain containing 4, N-acyl phospholipase B)
- ABHD5 (abhydrolase domain containing 5, lysophosphatidic acid acyltransferase)
- ABHD8 (abhydrolase domain containing 8)
- ACP6 (acid phosphatase 6, lysophosphatidic)
- AGPAT1 (1-acylglycerol-3-phosphate O-acyltransferase 1)
- AGPAT2 (1-acylglycerol-3-phosphate O-acyltransferase 2)
- AGPAT3 (1-acylglycerol-3-phosphate O-acyltransferase 3)
- AGPAT4 (1-acylglycerol-3-phosphate O-acyltransferase 4)
- AGPAT5 (1-acylglycerol-3-phosphate O-acyltransferase 5)
- DGKA (diacylglycerol kinase alpha)
- DGKB (diacylglycerol kinase beta)
- DGKE (diacylglycerol kinase epsilon)
- DGKG (diacylglycerol kinase gamma)
- DGKI (diacylglycerol kinase iota)
- DGKK (diacylglycerol kinase kappa)
- DGKQ (diacylglycerol kinase theta)
- DGKZ (diacylglycerol kinase zeta)
- GNPAT (glyceronephosphate O-acyltransferase)
- GPAM (glycerol-3-phosphate acyltransferase, mitochondrial)
- GPAT2 (glycerol-3-phosphate acyltransferase 2, mitochondrial)
- GPAT3 (glycerol-3-phosphate acyltransferase 3)
- GPAT4 (glycerol-3-phosphate acyltransferase 4)
- LCLAT1 (lysocardiolipin acyltransferase 1)
- LIPH (lipase H)
- LIPI (lipase I)
- LPCAT1 (lysophosphatidylcholine acyltransferase 1)
- LPCAT4 (lysophosphatidylcholine acyltransferase 4)
- PLD1 (phospholipase D1)
- PLD2 (phospholipase D2)
- PNPLA3 (patatin like domain 3, 1-acylglycerol-3-phosphate O-acyltransferase)
